larval midgut neutral region
Drosophila melanogaster, Alliance of Genome Resources curated wild-type expression

Anterior part of the larval posterior midgut, pH7.

Identifier: FBbt:00047111
Parent terms: is a gut section; part of embryonic/larval posterior midgut

Genes expressed here (3):
- Mip (Myoinhibiting peptide precursor): (third instar larval stage, immunohistochemistry) PMID:19319573
- Dh31 (Diuretic hormone 31): (third instar larval stage, immunohistochemistry) PMID:19319573
- AstC (Allatostatin C): (third instar larval stage, immunohistochemistry) PMID:19319573
